cardioblast
Drosophila melanogaster, FlyBase phenotype annotations (phenotypic class, or the anatomical structure affected)

Genes whose perturbation gives this phenotype (1):
- shg (shotgun): shg<k03401> PMID:10075841
